chrX 48632025 48640889
Sus scrofa, miEAA, miRBase Cluster precursor

microRNAs (4):
- ssc-mir-532
- ssc-mir-500
- ssc-mir-660
- ssc-mir-362
